Organism: Bos taurus
Source: Gene Ontology annotations
Aspect: biological process
Evidence codes: ISS sequence or structural similarity

Genes annotated directly (1):
- CGA (glycoprotein hormones, alpha polypeptide): involved in, ISS

Further genes annotated to more specific terms (6):
SOCS5 SOCS4 LYNX1 ZGPAT OPRM1 CACNG3

GO term: regulation of signaling receptor activity
Any process that modulates the frequency, rate or extent of a signaling receptor activity. Receptor activity is when a molecule combines with an extracellular or intracellular messenger to initiate a change in cell activity.
Identifier: GO:0010469
Synonyms: regulation of signalling receptor activity
Parent terms: is a regulation of signal transduction; is a regulation of molecular function
Child terms with annotated genes: regulation of neurotransmitter receptor activity (3); negative regulation of signaling receptor activity (3)
